LINC02128
Homo sapiens, Enrichr library lncHUB lncRNA Co-Expression

Set type: genes whose expression correlates most with the named gene across public RNA-seq samples
Resource: https://amp.pharm.mssm.edu/lnchub/

Genes (100):
- ABCC6 (ATP binding cassette subfamily C member 6)
- CFHR2 (complement factor H related 2)
- ARG1 (arginase 1)
- HAO1 (hydroxyacid oxidase 1)
- LRG1 (leucine rich alpha-2-glycoprotein 1)
- ASRGL1 (asparaginase and isoaspartyl peptidase 1)
- HAAO (3-hydroxyanthranilate 3,4-dioxygenase)
- LRRC46 (leucine rich repeat containing 46)
- TIPE1 (TNF alpha induced protein 8 like 1)
- PROC (protein C, inactivator of coagulation factors Va and VIIIa)
- UPB1 (beta-ureidopropionase 1)
- F12 (coagulation factor XII)
- C8A (complement C8 alpha chain)
- TEKT4 (tektin 4)
- F9 (coagulation factor IX)
- STX18 (syntaxin 18)
- IL27 (interleukin 27)
- AGMO (alkylglycerol monooxygenase)
- PON1 (paraoxonase 1)
- EYA2 (EYA transcriptional coactivator and phosphatase 2)
- ITIH4 (inter-alpha-trypsin inhibitor heavy chain 4)
- ANGPTL3 (angiopoietin like 3)
- ABCG5 (ATP binding cassette subfamily G member 5)
- DAO (D-amino acid oxidase)
- AMBP (alpha-1-microglobulin/bikunin precursor)
- PLGLB1 (plasminogen like B1)
- AGXT (alanine--glyoxylate aminotransferase)
- APOC4 (apolipoprotein C4)
- RBP4 (retinol binding protein 4)
- CYP2C19 (cytochrome P450 family 2 subfamily C member 19)
- F13B (coagulation factor XIII B chain)
- PROZ (protein Z, vitamin K dependent plasma glycoprotein)
- ECHS1 (enoyl-CoA hydratase, short chain 1)
- CFAP144 (cilia and flagella associated protein 144)
- ASGR2 (asialoglycoprotein receptor 2)
- PIPOX (pipecolic acid and sarcosine oxidase)
- IGFBP1 (insulin like growth factor binding protein 1)
- HGD (homogentisate 1,2-dioxygenase)
- TST (thiosulfate sulfurtransferase)
- PEMT (phosphatidylethanolamine N-methyltransferase)
- C8G (complement C8 gamma chain)
- MSX1 (msh homeobox 1)
- MBL2 (mannose binding lectin 2)
- SAA4 (serum amyloid A4, constitutive)
- EPHX1 (epoxide hydrolase 1)
- DHODH (dihydroorotate dehydrogenase (quinone))
- TFR2 (transferrin receptor 2)
- UGT2B10 (UDP glucuronosyltransferase family 2 member B10)
- CFHR1 (complement factor H related 1)
- CA5A (carbonic anhydrase 5A)
- DECR2 (2,4-dienoyl-CoA reductase 2)
- F11 (coagulation factor XI)
- PLGLB2 (plasminogen like B2)
- PFKFB1 (6-phosphofructo-2-kinase/fructose-2,6-biphosphatase 1)
- SLC10A1 (solute carrier family 10 member 1)
- HPX (hemopexin)
- SLCO1B1 (solute carrier organic anion transporter family member 1B1)
- HAGH (hydroxyacylglutathione hydrolase)
- SLC13A5 (solute carrier family 13 member 5)
- F7 (coagulation factor VII)
- SLC22A25 (solute carrier family 22 member 25)
- F2 (coagulation factor II, thrombin)
- SERPINA10 (serpin family A member 10)
- HPR (haptoglobin-related protein)
- CYP4F2 (cytochrome P450 family 4 subfamily F member 2)
- GLYCTK (glycerate kinase)
- CPB2 (carboxypeptidase B2)
- GYS2 (glycogen synthase 2)
- FMO3 (flavin containing dimethylaniline monoxygenase 3)
- SLC25A10 (solute carrier family 25 member 10)
- SOX17 (SRY-box transcription factor 17)
- CFAP57 (cilia and flagella associated protein 57)
- C17orf100 (chromosome 17 open reading frame 100)
- ROPN1L (rhophilin associated tail protein 1 like)
- CYP4A22 (cytochrome P450 family 4 subfamily A member 22)
- SLC27A5 (solute carrier family 27 member 5)
- ABCB4 (ATP binding cassette subfamily B member 4)
- CPN2 (carboxypeptidase N subunit 2)
- KLKB1 (kallikrein B1)
- SLC2A2 (solute carrier family 2 member 2)
- SERPINA11 (serpin family A member 11)
- GBP7 (guanylate binding protein 7)
- MASP2 (MBL associated serine protease 2)
- PLG (plasminogen)
- LECT2 (leukocyte cell derived chemotaxin 2)
- GCKR (glucokinase regulator)
- MST1 (macrophage stimulating 1)
- ITIH3 (inter-alpha-trypsin inhibitor heavy chain 3)
- ACSM5 (acyl-CoA synthetase medium chain family member 5)
- HMGCL (3-hydroxy-3-methylglutaryl-CoA lyase)
- A1BG (alpha-1-B glycoprotein)
- ADH1A (alcohol dehydrogenase 1A (class I), alpha polypeptide)
- ESPN (espin)
- C8B (complement C8 beta chain)
- ASGR1 (asialoglycoprotein receptor 1)
- APOA5 (apolipoprotein A5)
- TUBA4B (tubulin alpha 4b)
- INHBC (inhibin subunit beta C)
- MAT1A (methionine adenosyltransferase 1A)
- SARDH (sarcosine dehydrogenase)
